Organism: Homo sapiens
Source: ChEA3 tissue library, breast
Content: genes co-expressed with the factor in samples of this tissue

Co-expressed genes (300):
COX4I1P2, RP13-235E23.1, TPT1P7, RPSAP4, SFT2D3, RPSAP42, ZNF735, OR8B6P, RP11-136H13.2, RP1-168P16.3, RPSAP18, KLRG1, HERC3, RP4-635A23.3, PIGHP1, OFD1P15Y, RP11-747H12.5, ZNF479, GFI1, MYL6P4, SYT11, TPT1P14, EIF4EP4, ZNF807P, VENTXP4,
OR8B7P, TMEM221, RPL17P2, RP1-13D10.3, RSPH4A, RP11-24C14.1, CTC-250P20.2, TPT1P10, VN1R46P, NCAPH2, RP3-399J4.4, ANGPT4, F11R, RPSAP21, CAMK4, RPL21P11, RP11-435F17.3, RP11-574F21.3, THEM7P, RP11-77K12.1, PHF5AP1, CHIAP2, RP11-618P13.1, RP11-397G5.2, RPL23AP71,
RPL17P44, RPL3P7, RP11-290D2.5, HNRNPA1P34, RP11-690I21.3, HNRNPA1P21, RP11-226L15.1, RP4-725G10.3, IL6STP1, TMEM170A, RP11-97C18.1, RPSAP74, RP11-635N19.2, RP11-400K9.1, RP11-184C23.4, ELMO2, RPL32P34, MKRN9P, PZP2P, RP11-255H23.2, RP11-481E4.1, TPT1P2, DDX59, PP2D1, HSPA8P11,
CARF, MOV10L1, TAS2R62P, FRMD4B, RP1-317E23.6, RP11-325L12.5, RP11-956J14.2, RP11-177B4.1, RP11-697H10.1, HCLS1, AC064836.3, SPATA21, NECAP1, ACAP1, RPL10AP3, RPL3P12, IL12RB1, TSEN2, RP5-827C21.1, SDCBPP3, TPT1P9, AC037459.4, RP11-216N21.1, RP11-404O13.4, AC027612.3,
PABPC1P9, RP11-574M7.2, PPIAP15, ASTL, RP11-64C12.3, MTCO1P11, RP11-216N21.2, GRM6, CHRM5, ACP4, PTDSS1, USP12PY, ARMCX4, NUP210L, TBX21, AC109815.2, CTD-2160D9.1, TPT1P5, RP11-433P17.1, RP13-726E6.2, RPL32P9, RP11-38C17.1, RP11-58E21.1, ZNF721, MED11,
XXYAC-YRM2136_A.2, RP11-44D5.1, BBIP1, SVOP, PTCH1, RPS7P12, RP11-137N23.1, RP11-341D18.6, NDUFS3, AC004158.1, RP11-108F13.2, OR8B1P, ZC3HAV1L, SMCO1, DNAH10, XAGE5, LRRC74BNL, RPL23AP11, ZNF408, MTND5P2, RP11-646D13.1, KCNA7, RPL3P11, HLA-T, RPSAP47,
NOTCH2P1, APLF, GS1-531I17.3, RPL17P33, AC007969.5, FUT2BP, RPL23AP55, BCL7B, AC092933.4, GABRA2, SLC9A7P1, ABC7-42391500H16.4, FAM53C, AP4S1, CTD-3105H18.18, ZNF137P, AC144530.1, AC092798.2, RPS24P16, TMCC3, RP11-111H13.1, SETD2, CTD-2349P21.1, TMEM78, RPSAP19,
TPRX1, HSPH1, SLC7A9, RP11-383G10.3, ATP8B5P, TMEM233, TPT1P3, API5P1, DENND6A, RPSAP76, PLA2G15, SEC31A, ADSS1, TOMM20P4, PCDH11Y, KMT2C, CCR8, UBE2L5, RAD51, CTD-2501B8.5, RP1-203P18.1, AC019050.1, RPL3P3, SCN3B, RP11-411B10.4,
CRTAM, PA2G4P3, AC020983.5, NANOGNB, PPIAP21, NR1D1, PUS10, BCL2L11, HPCAL4, HLA-L, AGPS, C2orf92, CRX, AC110926.4, MAGEB10, RPS15P5, GOLGA5P1, RP11-745A24.1, RP11-391L3.5, RP11-483G21.3, SERBP1P1, SIK3, ARL6IP1P2, RP11-452N17.1, NMUR1,
TPT1P6, EEF1DP1, ADAD2, MARCKSL1P2, GZMA, CTC-281F24.3, ZSCAN22, ILKAP, LINC00674, RP11-457M11.6, RP4-742C19.12, KRT17P6, CTSE, FASLG, ZNF600, RPSAP49, RP11-209M4.1, RPL30P4, RPL31P49, RP11-567M21.3, MAST1, ATCAY, CCR7, JUNB, SETD4,
AC008155.1, WDR38, CTD-2554C21.2, RP11-624L12.1, STAT4, LRRIQ1, APELA, TVP23CP1, SLC36A2, ITK, RBM22P2, RP5-882O7.4, AC015688.3, FAM197Y2, ZNF90P1, PPP1R42, RP11-262D11.2, KIF9, SPDYE21, ZNF679, RPL23AP74, PMCHL1, BP-21201H5.1, PPIAP25, ALG1,
SLC28A2, SMIM35, DCAF4L1, FAM197Y6, ZNF43, RP11-339B9.1, MYL10, LURAP1, TMEM145, IPO5P1, AC007679.1, AC004980.9, RP11-25H11.1, G6PC2, ZXDA, HNRNPLP2, BNIP3P37, RAC2, NDST3, RP11-781E19.1, CTC-340A15.1, RPSAP9, CA14, KRTAP9-6, SPTBN5

Transcription factor: ZNF610 (zinc finger protein 610)
